Organism: Homo sapiens
Source: Enrichr library lncHUB lncRNA Co-Expression
Set type: genes whose expression correlates most with the named gene across public RNA-seq samples
Resource: https://amp.pharm.mssm.edu/lnchub/

Genes (100):
ADAM8, ADGRF4, ADORA2B, AHNAK2, ANLN, ANXA2, ARPC1A, ARPC2, BAK1, BMAL2, C10orf55, C11orf91, CAPRIN2, CDCP1, CDH3, CEP55, CGAS, CKAP2L, CKAP4, COL17A1, DCBLD1, DUSP7, E2F7, EFNB1, EIF2S1,
EIF5AL1, EPHA2, ERGIC2, ERO1A, EXT1, FOSL1, FOXL1, FSCN1, GJB3, GJB5, GLRX3, HMGA1, HTR7, IL15RA, IL1A, INHBA, IPO8, ITGA2, ITGA6, ITGB4, KRT17, LAD1, LAMA3, LAMB3, LAMC2,
LCTL, LPCAT4, LYAR, MEAK7, MSANTD3, MST1R, NIP7, NT5E, NUP37, PANX1, PHLDA2, PKM, PKP3, PLAU, PLAUR, PLCB3, PLEC, PLEK2, PLIN3, PPP1R13L, PXN, RIN1, RPS6KA4, S100A10, S100A16,
S100A2, SACK1A, SERPINB5, SERPINE1, SFR1, SH2D3A, SH3BGRL3, SLC16A3, SLC20A1, SMCO2, SMURF1, SNAI2, SPHK1, STK17A, TAF1A, TGFB1, TM4SF19, TNFRSF10A, TNFRSF10B, TNS4, TOR4A, TUBA1C, TUBB6, ULBP2, YARS2

Gene list: LINC00941
